cyclic nucleotide binding (GO:0030551)
Mus musculus, miEAA, GO Annotations indirect mature

microRNAs (9):
- mmu-miR-149-5p
- mmu-miR-19b-3p
- mmu-miR-24-3p
- mmu-miR-7b-5p
- mmu-miR-3065-5p
- mmu-miR-26a-5p
- mmu-miR-425-5p
- mmu-miR-301b-3p
- mmu-miR-297a-5p
